Gene set: TG(14:0/22:0/20:3n6)
Species: Homo sapiens
Database: Harmonizome dataset HMDB Metabolites of Enzymes
Link: http://www.hmdb.ca/metabolites/HMDB42229
Set type: metabolite
Association: protein-metabolite associations by manual literature curation
Measurement: association by literature curation

Genes (34):
- APOA1 (apolipoprotein A1)
- APOA4 (apolipoprotein A4)
- APOA5 (apolipoprotein A5)
- APOB (apolipoprotein B)
- APOC3 (apolipoprotein C3)
- APOE (apolipoprotein E)
- CD36 (CD36 molecule (CD36 blood group))
- CEL (carboxyl ester lipase)
- CES1 (carboxylesterase 1)
- CETP (cholesteryl ester transfer protein)
- CPT1A (carnitine palmitoyltransferase 1A)
- CPT1B (carnitine palmitoyltransferase 1B)
- CPT2 (carnitine palmitoyltransferase 2)
- DGAT1 (diacylglycerol O-acyltransferase 1)
- DGAT2 (diacylglycerol O-acyltransferase 2)
- LIPA (lipase A, lysosomal acid type)
- LIPC (lipase C, hepatic type)
- LIPE (lipase E, hormone sensitive type)
- LIPF (lipase F, gastric type)
- LIPG (lipase G, endothelial type)
- LPL (lipoprotein lipase)
- MGLL (monoglyceride lipase)
- MOGAT1 (monoacylglycerol O-acyltransferase 1)
- MOGAT2 (monoacylglycerol O-acyltransferase 2)
- MOGAT3 (monoacylglycerol O-acyltransferase 3)
- MTTP (microsomal triglyceride transfer protein)
- P4HB (prolyl 4-hydroxylase subunit beta)
- PLB1 (phospholipase B1)
- PNLIP (pancreatic lipase)
- PNLIPRP1 (pancreatic lipase related protein 1)
- PNLIPRP2 (pancreatic lipase related protein 2 (gene/pseudogene))
- PNPLA3 (patatin like domain 3, 1-acylglycerol-3-phosphate O-acyltransferase)
- PNPLA4 (patatin like domain 4, phospholipase and triacylglycerol lipase)
- SLC27A1 (solute carrier family 27 member 1)
